Organism: Homo sapiens
Source: Harmonizome dataset PFOCR Pathway Figure Associations 2024
Set type: pathway
Association: protein-pathway associations extracted from figures in published literature
Measurement: association by literature curation

Genes (15):
TIRAP, CDK4, RELA, CDK6, BAX, TRAF6, MTOR, STAT3, TLR4, MYD88, TRAF4, CCND1, SOCS3, SMAD3, CTNNB1

Set: PMC11124422__F2
Mechanism by which APS induces apoptosis in cancer cells by interfering with the cell cycle, inhibiting signal transduction pathways, and inducing apoptosis (Pathway Figure Optical Character Recognition, )
Study: PMC11124422
Link: https://pfocr.wikipathways.org/figures/PMC11124422__F2.html
